# PMC8519939-41525 2021 248 MOESM5 ESM.xlsx-MEK UP V1 UP-Ensemble Gene ID MAP2K7

Organism: Homo sapiens
Source: Enrichr library Rummagene kinases
Set type: gene sets mined from supplementary tables of open-access papers
Resource: https://rummagene.com/

Genes (201):
ABCC3, ABCC4, ABCG1, ACSL1, ADGRL2, ADM, AGAP1, AKR1B10, AKR1B15, AKR1C1, AKR1C2, AKR1C3, AKR1C4, ALDH1A3, ALDH3A1, ALDH4A1, ANGPTL4, APOD, AQP3, AREL1, ARHGDIB, ARL4C, ARRB1, ASPH, ATXN1,
B3GNT3, BACE2, BCAM, BCL3, BMP7, CADPS2, CAMK2N1, CAPN2, CAPN5, CBLB, CCNJL, CDC42BPB, CEACAM1, CEACAM5, CEACAM6, CEACAM7, CEMIP, CHKA, CHST11, CLDN4, CLDN9, CLMN, COL5A2, CORO1A, COTL1,
CRAT, CRLF1, CSGALNACT1, CUEDC1, CXADR, CXCR4, CYP1A1, CYP1B1, DBNDD1, DUSP4, EDN1, EFHD2, EGLN3, EHBP1L1, ELL2, ENO2, EPAS1, EPHA1, EPHA2, EPHX1, ERO1A, ETV5, F2RL1, FADS2, FERMT2,
FGB, FGFR3, FHL1, FLVCR2, FOSL1, GABBR2, GAL, GALNT12, GCNT1, GDF15, GNE, GOLM1, GPX2, GPX3, GRAMD2B, GUCY1B1, IGF2BP2, IL4R, INAVA, ITGB4, KCNN4, KLF4, KRT7, KRT81, L1CAM,
LAMC1, LGALSL, LHFPL6, LIMCH1, LOXL1, LRP5, LRP8, MALL, MAOA, MAP3K9, MEF2C, MICAL2, MPZL2, MXRA7, MYO1D, MYO5A, NEDD9, NME4, NPC2, NT5C2, NT5DC2, NUMB, OPN3, OTULINL, PACS1,
PACSIN3, PARM1, PCDH1, PCDH9, PDK4, PDLIM7, PEG10, PKIA, PLAU, PLPP1, POR, PPARG, PPP1R13B, PRKCH, PSG1, PSG3, PSG4, PSG6, PSG7, PSG8, PSG9, PTGER4, PTK7, PTMS, PTOV1,
PTPRE, PTPRU, RAB5C, RAB8B, RAI14, RFTN1, S100A6, SAMD4A, SCAMP4, SCCPDH, SDCBP, SEPTIN10, SGCE, SGPP1, SH3GLB2, SIX2, SLC12A2, SLC2A10, SLC2A6, SLC6A6, SLC7A11, SLC9A6, SORL1, SPAG1, SPTBN2,
SPTLC2, ST3GAL4, STRN4, TBC1D8, TGFB1I1, TGFBI, THEM6, TIMP2, TMPRSS4, TNFAIP8, TNFRSF11B, TNFRSF21, TNS3, TP53I11, TRIM29, TTC9, TUBB2A, ULBP1, ULBP2, ULBP3, UPK1A, UPK2, UPK3B, VASP, VWA1,
ZFTA

Study: PMC8519939
